# ABC-type heme transporter activity

Organism: Mus musculus
Source: Gene Ontology annotations
Aspect: molecular function
Evidence codes: IBA biological aspect of ancestor; IEA electronic annotation; ISO sequence orthology; ISS sequence or structural similarity

Catalysis of the reaction: ATP + H2O + heme(in) = ADP + phosphate + heme(out).

Genes annotated directly (1):
- Abcb6 (ATP-binding cassette, sub-family B member 6): enables, IEA; ISS; IBA; ISO

Identifier: GO:0015439
Synonyms: ATP-dependent heme transmembrane transporter activity; haem-transporting ATPase activity; heme-transporting ATPase activity
Parent terms: is a heme transmembrane transporter activity; is a ABC-type transporter activity
